Relations of Homo sapiens LOXL3 in MSigDB transcription factor motif sets, through Pathway Commons

LOXL3 has its expression controlled by ATF1; ATF3; ELF2; ELK1; ESR1; ETS1; ETS2; GABPA; GABPB2; GCM1; LEF1; MAZ; NR3C1; SMAD4; SP1; ZIC3.